Werner Syndrome (Adult Progeria)
Homo sapiens, Enrichr library Elsevier Pathway Collection

Set type: genes taking part in a curated pathway
Resource: http://www.transgene.ru/disease-pathways/

Genes (23):
- ATM (ATM serine/threonine kinase)
- ATR (ATR checkpoint kinase)
- BRINP1 (BMP/retinoic acid inducible neural specific 1)
- CCAR2 (cell cycle and apoptosis regulator 2)
- H2AX (H2A.X variant histone)
- LIG3 (DNA ligase 3)
- NHEJ1 (non-homologous end joining factor 1)
- PCNA (proliferating cell nuclear antigen)
- PNKP (polynucleotide kinase 3'-phosphatase)
- POLB (DNA polymerase beta)
- PRKDC (protein kinase, DNA-activated, catalytic subunit)
- RPS19BP1 (ribosomal protein S19 binding protein 1)
- SIRT1 (sirtuin 1)
- SIRT4 (sirtuin 4)
- TEP1 (telomerase associated protein 1)
- TERC (telomerase RNA component)
- TERT (telomerase reverse transcriptase)
- TP53 (tumor protein p53)
- TP53BP1 (tumor protein p53 binding protein 1)
- WRN (WRN RecQ like helicase)
- XRCC1 (X-ray repair cross complementing 1)
- XRCC5 (X-ray repair cross complementing 5)
- XRCC6 (X-ray repair cross complementing 6)
